# APOM

Organism: Homo sapiens
Source: miEAA, miRTarBase mature

microRNAs (13):
hsa-miR-3135b, hsa-miR-3184-3p, hsa-miR-3925-3p, hsa-miR-4267, hsa-miR-4300, hsa-miR-4487, hsa-miR-4633-3p, hsa-miR-5591-5p, hsa-miR-6500-5p, hsa-miR-6726-5p, hsa-miR-6874-5p, hsa-miR-766-3p, hsa-miR-920
